# urinary bladder epithelium

Organism: Homo sapiens
Source: Harmonizome dataset TISSUES Text-mining Tissue Protein Expression Evidence Scores
Set type: tissue
Association: protein-tissue associations from automated text-mining of biomedical literature
Measurement: association by text-mining

Genes (76):
- AVP (arginine vasopressin)
- UPK3B (uroplakin 3B)
- CYP1A1 (cytochrome P450 family 1 subfamily A member 1)
- UPK2 (uroplakin 2)
- AS3MT (arsenite methyltransferase)
- PROM2 (prominin 2)
- COG1 (component of oligomeric golgi complex 1)
- DSP (desmoplakin)
- UPK1B (uroplakin 1B)
- SCNN1A (sodium channel epithelial 1 subunit alpha)
- UPK1A (uroplakin 1A)
- B3GALNT1 (beta-1,3-N-acetylgalactosaminyltransferase 1 (Globoside blood group))
- VDAC2 (voltage dependent anion channel 2)
- HEBP1 (heme binding protein 1)
- CYP4B1 (cytochrome P450 family 4 subfamily B member 1)
- SULT1A3 (sulfotransferase family 1A member 3)
- MANF (mesencephalic astrocyte derived neurotrophic factor)
- PLBD2 (phospholipase B domain containing 2)
- AQP1 (aquaporin 1 (Colton blood group))
- DST (dystonin)
- SCNN1B (sodium channel epithelial 1 subunit beta)
- HM13 (histocompatibility minor 13)
- UPK3A (uroplakin 3A)
- PHF12 (PHD finger protein 12)
- ENTPD5 (ectonucleoside triphosphate diphosphohydrolase 5)
- ODC1 (ornithine decarboxylase 1)
- DPAGT1 (dolichyl-phosphate N-acetylglucosaminephosphotransferase 1)
- SCNN1G (sodium channel epithelial 1 subunit gamma)
- TJP1 (tight junction protein 1)
- LMAN1 (lectin, mannose binding 1)
- AQP2 (aquaporin 2)
- AKAP13 (A-kinase anchoring protein 13)
- MMD (monocyte to macrophage differentiation associated)
- SULT1A4 (sulfotransferase family 1A member 4)
- DNAH8 (dynein axonemal heavy chain 8)
- ENGASE (endo-beta-N-acetylglucosaminidase)
- KRT20 (keratin 20)
- HMBS (hydroxymethylbilane synthase)
- PHB1 (prohibitin 1)
- SULT1A1 (sulfotransferase family 1A member 1)
- FHIT (fragile histidine triad diadenosine triphosphatase)
- TRPV4 (transient receptor potential cation channel subfamily V member 4)
- TBP (TATA-box binding protein)
- RIGI (RNA sensor RIG-I)
- ACP3 (acid phosphatase 3)
- TP53 (tumor protein p53)
- CLDN4 (claudin 4)
- EPX (eosinophil peroxidase)
- CRYZ (crystallin zeta)
- PPIG (peptidylprolyl isomerase G)
- CA1 (carbonic anhydrase 1)
- PTGS2 (prostaglandin-endoperoxide synthase 2)
- H4C1 (H4 clustered histone 1)
- H4C2 (H4 clustered histone 2)
- H4C3 (H4 clustered histone 3)
- H4C15 (H4 clustered histone 15)
- H4C4 (H4 clustered histone 4)
- H4C6 (H4 clustered histone 6)
- H4C8 (H4 clustered histone 8)
- H4C12 (H4 clustered histone 12)
- H4C11 (H4 clustered histone 11)
- H4C9 (H4 clustered histone 9)
- H4C5 (H4 clustered histone 5)
- H4C14 (H4 clustered histone 14)
- H4C16 (H4 histone 16)
- H4C13 (H4 clustered histone 13)
- NFE2L2 (NFE2 like bZIP transcription factor 2)
- ANXA2 (annexin A2)
- ST8SIA2 (ST8 alpha-N-acetyl-neuraminide alpha-2,8-sialyltransferase 2)
- SHMT1 (serine hydroxymethyltransferase 1)
- LDHA (lactate dehydrogenase A)
- CYB5A (cytochrome b5 type A)
- ATP11A (ATPase phospholipid transporting 11A)
- UGT1A3 (UDP glucuronosyltransferase family 1 member A3)
- GSTM1 (glutathione S-transferase mu 1)
- ICAM1 (intercellular adhesion molecule 1)
